epibranchial
Homo sapiens, Harmonizome dataset TISSUES Text-mining Tissue Protein Expression Evidence Scores

A deep cartilage bone on the upper part of the gill arch below the uppermost element, the pharyngobranchial. May occur on arches 1, 2, 3, 4 and be covered with toothed pads. (BRENDA Tissue and Enzyme Source Ontology, BTO_0002154)

Set type: tissue
Association: protein-tissue associations from automated text-mining of biomedical literature
Measurement: association by text-mining

Genes (79):
- FOXI1 (forkhead box I1)
- SOX3 (SRY-box transcription factor 3)
- SIX1 (SIX homeobox 1)
- EYA1 (EYA transcriptional coactivator and phosphatase 1)
- FGF3 (fibroblast growth factor 3)
- SIX4 (SIX homeobox 4)
- FOXI2 (forkhead box I2)
- NEUROG2 (neurogenin 2)
- PAX8 (paired box 8)
- PHOX2A (paired like homeobox 2A)
- PAX2 (paired box 2)
- NEUROG1 (neurogenin 1)
- FGF8 (fibroblast growth factor 8)
- HOXA1 (homeobox A1)
- STOX1 (storkhead box 1)
- PAX3 (paired box 3)
- NEUROD1 (neuronal differentiation 1)
- DLX3 (distal-less homeobox 3)
- EYA4 (EYA transcriptional coactivator and phosphatase 4)
- HOXB1 (homeobox B1)
- IRX4 (iroquois homeobox 4)
- TBX3 (T-box transcription factor 3)
- FGF19 (fibroblast growth factor 19)
- EYA2 (EYA transcriptional coactivator and phosphatase 2)
- SOX2 (SRY-box transcription factor 2)
- FZD8 (frizzled class receptor 8)
- PTPRG (protein tyrosine phosphatase receptor type G)
- FZD10 (frizzled class receptor 10)
- P2RX3 (purinergic receptor P2X 3)
- FZD9 (frizzled class receptor 9)
- HOXA3 (homeobox A3)
- MSX1 (msh homeobox 1)
- BMP5 (bone morphogenetic protein 5)
- FZD7 (frizzled class receptor 7)
- FZD2 (frizzled class receptor 2)
- METTL13 (methyltransferase 13, eEF1A N-terminus and K55)
- ZIC1 (Zic family zinc finger 1)
- ROBO2 (roundabout guidance receptor 2)
- GMNN (geminin DNA replication inhibitor)
- FZD4 (frizzled class receptor 4)
- MNX1 (motor neuron and pancreas homeobox 1)
- TBX2 (T-box transcription factor 2)
- GFRA1 (GDNF family receptor alpha 1)
- RET (ret proto-oncogene)
- PITX3 (paired like homeodomain 3)
- PAX9 (paired box 9)
- FGF1 (fibroblast growth factor 1)
- TRPV1 (transient receptor potential cation channel subfamily V member 1)
- BTG2 (BTG anti-proliferation factor 2)
- GREM2 (gremlin 2, DAN family BMP antagonist)
- POU4F1 (POU class 4 homeobox 1)
- SPRY1 (sprouty RTK signaling antagonist 1)
- PAX6 (paired box 6)
- SHH (sonic hedgehog signaling molecule)
- TOB1 (transducer of ERBB2, 1)
- FZD1 (frizzled class receptor 1)
- NGF (nerve growth factor)
- GATA3 (GATA binding protein 3)
- DLL1 (delta like canonical Notch ligand 1)
- BMP7 (bone morphogenetic protein 7)
- PRKAR1A (protein kinase cAMP-dependent type I regulatory subunit alpha)
- DLX5 (distal-less homeobox 5)
- EPHB3 (EPH receptor B3)
- P2RX2 (purinergic receptor P2X 2)
- FGFR4 (fibroblast growth factor receptor 4)
- EPHA2 (EPH receptor A2)
- EPHA4 (EPH receptor A4)
- SOX10 (SRY-box transcription factor 10)
- ADAM10 (ADAM metallopeptidase domain 10)
- TRPA1 (transient receptor potential cation channel subfamily A member 1)
- GDNF (glial cell derived neurotrophic factor)
- ASCL1 (achaete-scute family bHLH transcription factor 1)
- BDNF (brain derived neurotrophic factor)
- DLK1 (delta like non-canonical Notch ligand 1)
- FOXP2 (forkhead box P2)
- GATA2 (GATA binding protein 2)
- ITGA5 (integrin subunit alpha 5)
- MYB (MYB proto-oncogene, transcription factor)
- TYRO3 (TYRO3 protein tyrosine kinase)
